Organism: Mus musculus
Source: Alliance of Genome Resources disease annotations
Evidence codes: IEA electronic annotation

Associated genes (1):
- Tnfrsf11a (tumor necrosis factor receptor superfamily, member 11a, NFKB activator): implicated via orthology, IEA based on TNFRSF11A (Hsa)

Disease: familial expansile osteolysis
A bone remodeling disease characterized by increased bone remodeling with osteolytic lesions mainly affecting the appendicular skeleton, bone pain, pathological fractures, childhood onset of conductive hearing loss, and premature tooth loss that has material basis in heterozygous mutation in the TNFRSF11A gene on chromosome 18q21.33.
Identifier: DOID:0111542
Synonyms: EOF; FEO; HEPOD; hereditary expansile polyostotic osteolytic dysplasia; McCabe disease
Parent terms: is a autosomal dominant disease; is a Osteolysis
